Gene set: formation of translation preinitiation complex
Species: Homo sapiens
Database: Harmonizome dataset GO Biological Process Annotations 2023
Description: The joining of the small ribosomal subunit, ternary complex, and mRNA. (Gene Ontology, GO_0001731)
Link: http://amigo.geneontology.org/amigo/term/GO_0001731
Set type: biological process
Association: gene-biological process associations from curated gene annotations
Measurement: association by literature curation

Genes (9):
- DENR (density regulated re-initiation and release factor)
- DHX29 (DExH-box helicase 29)
- EIF2D (eukaryotic translation initiation factor 2D)
- EIF2S2 (eukaryotic translation initiation factor 2 subunit beta)
- EIF2S3 (eukaryotic translation initiation factor 2 subunit gamma)
- EIF2S3B (eukaryotic translation initiation factor 2 subunit gamma B)
- EIF5 (eukaryotic translation initiation factor 5)
- MCTS1 (MCTS1 re-initiation and release factor)
- MCTS2 (MCTS family member 2)
